Organism: Homo sapiens
Source: Human Protein Atlas

Genes (785):
A1BG, A2M, ABHD15, ABO, ACE, ACE2, ACP3, ADA2, ADAM28, ADAMTS13, ADGRE3, ADGRE5, ADGRG1, ADIPOQ, ADM, ADM2, ADM5, AFM, AFP, AGGF1, AGT, AHSG, AIMP1, ALB, ALCAM,
ALKAL1, ALKAL2, AMBP, AMH, ANG, ANGPT1, ANGPT2, ANGPT4, ANGPTL1, ANGPTL2, ANGPTL3, ANGPTL4, ANGPTL6, ANGPTL8, ANXA1, ANXA2, AOAH, APCS, APOA1, APOA2, APOA4, APOA5, APOB, APOC1, APOC2,
APOC3, APOC4, APOD, APOE, APOF, APOH, APOL1, APOL4, APOM, APOO, APP, ART4, ASGR1, ASIP, ATRN, AVP, AZGP1, AZU1, B2M, BCHE, BDNF, BGLAP, BMP10, BMP2, BMP4,
BMP6, BMP7, BMP8A, BMP8B, BPI, BTC, BTD, BTLA, C14orf93, C16orf89, C17orf67, C1orf54, C1orf56, C1QA, C1QB, C1QBP, C1QC, C1QTNF1, C1QTNF12, C1QTNF2, C1QTNF3, C1QTNF5, C1QTNF6, C1QTNF7, C1QTNF9,
C1RL, C1S, C2, C3, C4A, C4B, C4BPA, C4BPB, C5, C6, C6orf120, C7, C8A, C8B, C8G, C9, CALCA, CALCB, CAMP, CARTPT, CCDC126, CCDC134, CCDC3, CCK, CCL1,
CCL11, CCL13, CCL14, CCL15, CCL16, CCL17, CCL18, CCL19, CCL2, CCL20, CCL21, CCL22, CCL23, CCL24, CCL25, CCL26, CCL27, CCL28, CCL3, CCL3L3, CCL4, CCL4L2, CCL5, CCL7, CCL8,
CCN3, CD14, CD160, CD163, CD300H, CD40, CD40LG, CD44, CD48, CD55, CD5L, CD6, CD74, CETP, CFB, CFD, CFH, CFHR1, CFHR2, CFHR3, CFHR4, CFHR5, CFI, CFP, CGA,
CGB1, CGB3, CGB5, CGB8, CHI3L1, CHI3L2, CHIT1, CHSY1, CKLF, CLCF1, CLEC18A, CLEC18B, CLEC18C, CLEC3B, CLU, CMA1, CNDP1, COLEC10, COLEC11, COLQ, COPA, CP, CPA3, CPAMD8, CPB2,
CPN1, CPN2, CPQ, CREG1, CRH, CRHBP, CRISPLD2, CRP, CRTAP, CSF1, CSF2, CSF2RA, CSF3, CSH1, CSH2, CSHL1, CST3, CST7, CTF1, CTSB, CTSD, CUTA, CX3CL1, CXCL1, CXCL10,
CXCL11, CXCL12, CXCL13, CXCL14, CXCL16, CXCL17, CXCL2, CXCL3, CXCL5, CXCL6, CXCL8, CXCL9, CYB5D2, DEFA1, DEFA1B, DEFA3, DEFA4, DHRSX, DNASE1L3, DPP4, EBI3, ECRG4, EDIL3, EDN1, EDN2,
EDN3, EFNA1, EFNA4, EGFR, ELANE, EMC10, ENPP2, ENTPD5, ENTPD6, EPO, ERAP1, ERAP2, EREG, ERFE, ERVMER34-1, ESM1, F10, F11, F12, F13A1, F13B, F2, F3, F5, F7,
F8, F9, FAM177A1, FAM3A, FAM3B, FAP, FAS, FASLG, FBN1, FBN2, FCER2, FCGR3A, FCGR3B, FCMR, FCN1, FCN2, FCN3, FCRL5, FETUB, FGA, FGB, FGF19, FGF21, FGF23, FGFBP2,
FGG, FGL1, FGL2, FKRP, FLT1, FLT3LG, FLT4, FN1, FOLR1, FOLR2, FOLR3, FSHB, FST, FSTL1, FSTL4, FUCA2, FUT6, GAL, GAS6, GATD1, GC, GCG, GDF1, GDF11, GDF15,
GDF2, GDF3, GDF5, GDF6, GFER, GFOD2, GH1, GH2, GHR, GHRL, GIP, GLT1D1, GNLY, GNRH1, GNRH2, GPHA2, GPHB5, GPI, GPLD1, GPX3, GPX7, GREM1, GREM2, GRN, GSN,
GUCA2A, GUCA2B, GZMA, GZMB, GZMH, GZMK, GZMM, HABP2, HAMP, HBEGF, HCRT, HDGF, HGF, HGFAC, HLA-E, HLA-G, HMGB1, HMGB2, HMSD, HP, HPR, HPX, HRG, HTRA1, HYAL1,
HYAL3, IAPP, IFI35, IFNA1, IFNA10, IFNA13, IFNA14, IFNA16, IFNA17, IFNA2, IFNA21, IFNA4, IFNA5, IFNA6, IFNA7, IFNA8, IFNAR2, IFNB1, IFNE, IFNG, IFNK, IFNL1, IFNL2, IFNL3, IFNW1,
IGF1, IGF2, IGFALS, IGFBP1, IGFBP2, IGFBP3, IGFBP4, IGFBP5, IGFBP6, IGFBP7, IGFBPL1, IGIP, IGLL1, IGLL5, IL10, IL11, IL11RA, IL12A, IL12B, IL13, IL15, IL15RA, IL16, IL17A, IL17B,
IL17C, IL17D, IL17F, IL17RA, IL18, IL18BP, IL19, IL1A, IL1B, IL1R1, IL1R2, IL1RAP, IL1RN, IL2, IL20, IL21, IL22, IL22RA2, IL23A, IL24, IL25, IL26, IL27, IL3, IL31,
IL32, IL33, IL33R, IL34, IL36A, IL36B, IL36G, IL36RN, IL37, IL38, IL4, IL40, IL4I1, IL4R, IL5, IL6, IL6R, IL6ST, IL7, IL9, INHA, INHBA, INHBB, INHBC, INHBE,
INS, INSL3, INSL4, INSL5, INSL6, ISG15, ITIH1, ITIH2, ITIH3, ITIH4, ITIH5, ITIH6, ITLN1, ITM2B, JAM3, JCHAIN, KIR2DS4, KL, KLK15, KLKB1, KNG1, LAIR2, LBP, LCAT, LEAP2,
LECT2, LEP, LGALS1, LGALS3, LGALS3BP, LGALS9, LGI2, LHB, LILRA2, LILRA5, LIPC, LIPG, LIPH, LOC102723407, LPA, LPL, LRG1, LTA, LTBP3, LTF, LY6G5B, LY86, LY96, LYZ, MAN2B2,
MANF, MAPT, MASP1, MASP2, MBL2, MDK, MEGF6, MET, METRNL, MFGE8, MGAT4A, MGP, MIA, MIF, MINPP1, MLN, MMP25, MMP9, MPEG1, MST1, MTCL2, MYDGF, MZB1, NAMPT, NAXE,
NELL2, NENF, NHLRC3, NICOL1, NMB, NMI, NODAL, NOG, NOTCH2NLA, NOTCH2NLB, NOTCH2NLC, NPC2, NPPA, NPPB, NPPC, NPTX2, NPW, NPY, NRG1, NRTN, NUCB1, NUCB2, NXPE3, OIT3, ORM1,
ORM2, OSM, OXT, PCDH12, PCSK1N, PCSK5, PCSK9, PCYOX1L, PDGFA, PDGFB, PDGFC, PDGFD, PF4, PF4V1, PGF, PGLYRP1, PGLYRP2, PI16, PI3, PIBF1, PILRA, PINLYP, PKDCC, PLA2G12A, PLA2G12B,
PLA2G2A, PLA2G3, PLA2G7, PLA2R1, PLAT, PLAU, PLG, PLGLB1, PLGLB2, PLTP, PMCH, PNOC, POMC, PON1, PON2, PON3, PPBP, PPIA, PPIB, PPY, PRADC1, PRL, PROC, PROK1, PROK2,
PROS1, PROZ, PRSS23, PRSS33, PRSS57, PRTN3, PTGDS, PTH, PTK7, PTN, PTPRJ, PTX3, PYY, PZP, QPCT, RARRES2, RBP4, REN, RETN, RETNLB, RLN1, RLN2, RLN3, RNASE2, RNASE3,
RNASE4, RNASE6, RNASET2, RNLS, RSPO3, RSPRY1, S100A12, S100A4, S100A8, S100A9, SAA1, SAA2, SAA4, SCG2, SCG5, SCGB3A1, SCPEP1, SCT, SCUBE1, SCUBE2, SCUBE3, SDC1, SDC4, SECTM1, SELENOP,
SEMA3F, SEMA3G, SERPINA1, SERPINA10, SERPINA11, SERPINA3, SERPINA4, SERPINA5, SERPINA6, SERPINA7, SERPINA9, SERPINB1, SERPINC1, SERPIND1, SERPINE1, SERPINF1, SERPINF2, SERPING1, SHBG, SIGLEC6, SLAMF1, SLPI, SMIM20, SMPD1, SMPDL3A,
SMPDL3B, SNED1, SOD3, SORL1, SPARC, SPINK2, SPINK8, SPINT1, SPOCK1, SPOCK2, SPON1, SPON2, SPP1, SPP2, SPX, SRGN, SRPX2, SST, ST6GAL1, SVBP, TAC1, TAC4, TCN1, TCN2, TEK,
TF, TFF3, TFPI, TFRC, TGFA, TGFB1, TGFB2, TGFB3, TGFBI, TGFBR2, TGFBR3, THPO, THSD7A, TIMP1, TNF, TNFAIP6, TNFRSF18, TNFRSF1A, TNFRSF1B, TNFRSF6B, TNFSF10, TNFSF11, TNFSF12, TNFSF13, TNFSF13B,
TNFSF14, TNFSF15, TOR2A, TPSAB1, TPSB2, TREM1, TSHB, TSKU, TSLP, TTR, TXNDC16, UCN, UCN2, UCN3, UTS2, VASH1, VASH2, VCAM1, VCAN, VEGFA, VEGFB, VEGFC, VEGFD, VGF, VIP,
VMO1, VSTM1, VTN, VWF, WDR25, XCL1, XCL2, XYLT1, XYLT2, ZBED3

Gene class: Secreted to blood
